# SW620

Organism: Homo sapiens
Source: Harmonizome dataset COSMIC Cell Line Gene CNV Profiles
Set type: cell line
Association: gene-cell line associations by copy number variation of gene across cell lines
Measurement: copy number variation by microarray

High copy number (51):
- LINC00922 (long independently transcribed non-coding RNA 922)
- CDH11 (cadherin 11)
- ISM1 (isthmin 1)
- ISM1-AS1 (ISM1 antisense RNA 1)
- SPTLC3 (serine palmitoyltransferase long chain base subunit 3)
- IGFBP1 (insulin like growth factor binding protein 1)
- TASP1 (taspase 1)
- IGFBP3 (insulin like growth factor binding protein 3)
- SEPTIN7P2 (septin 7 pseudogene 2)
- ADCY1 (adenylate cyclase 1)
- LINC02902 (long independently transcribed non-coding RNA 2902)
- PKD1L1-AS1 (PKD1L1 antisense RNA 1)
- LINC00525 (long independently transcribed non-coding RNA 525)
- TNS3 (tensin 3)
- PKD1L1 (polycystin 1 like 1, transient receptor potential channel interacting)
- SUN3 (Sad1 and UNC84 domain containing 3)
- HUS1 (HUS1 checkpoint clamp component)
- C7orf57 (chromosome 7 open reading frame 57)
- UPP1 (uridine phosphorylase 1)
- ABCA13 (ATP binding cassette subfamily A member 13)
- MIR1207 (microRNA 1207)
- MIR1208 (microRNA 1208)
- KCNJ8 (potassium inwardly rectifying channel subfamily J member 8)
- ST8SIA1 (ST8 alpha-N-acetyl-neuraminide alpha-2,8-sialyltransferase 1)
- ABCC9 (ATP binding cassette subfamily C member 9)
- CMAS (cytidine monophosphate N-acetylneuraminic acid synthetase)
- ETNK1 (ethanolamine kinase 1)
- C2CD5 (C2 calcium dependent domain containing 5)
- C12orf71 (chromosome 12 open reading frame 71)
- BMAL2 (basic helix-loop-helix ARNT like 2)
- FGFR1OP2 (FGFR1 oncogene partner 2)
- MED21 (mediator complex subunit 21)
- TM7SF3 (transmembrane 7 superfamily member 3)
- BHLHE41 (basic helix-loop-helix family member e41)
- STK38L (serine/threonine kinase 38 like)
- INTS13 (integrator complex subunit 13)
- MIR920 (microRNA 920)
- RASSF8 (Ras association domain family member 8)
- RASSF8-AS1 (RASSF8 antisense RNA 1)
- MIR4302 (microRNA 4302)
- SSPN (sarcospan)
- ITPR2 (inositol 1,4,5-trisphosphate receptor type 2)
- LINC00477 (long independently transcribed non-coding RNA 477)
- SOX5 (SRY-box transcription factor 5)
- BCAT1 (branched chain amino acid transaminase 1)
- LINC02909 (long independently transcribed non-coding RNA 2909)
- IRAG2 (inositol 1,4,5-triphosphate receptor associated 2)
- ETFRF1 (electron transfer flavoprotein regulatory factor 1)
- DNAI7 (dynein axonemal intermediate chain 7)
- KRAS (KRas proto-oncogene, GTPase)
- PVT1 (Pvt1 oncogene)

Low copy number (14):
- LOC439994
- NUTM2A-AS1 (NUTM2A antisense RNA 1)
- LRRTM4 (leucine rich repeat transmembrane neuronal 4)
- NSFP1 (N-ethylmaleimide-sensitive factor pseudogene 1)
- MIR744 (microRNA 744)
- MAP2K4 (mitogen-activated protein kinase kinase 4)
- SMAD4 (SMAD family member 4)
- CCSER1 (coiled-coil serine rich protein 1)
- MIR4767 (microRNA 4767)
- EEF1DP3 (eukaryotic translation elongation factor 1 delta pseudogene 3)
- PUDP (pseudouridine 5'-phosphatase)
- STS (steroid sulfatase)
- ALG1L2 (ALG1 chitobiosyldiphosphodolichol beta-mannosyltransferase like 2)
- BTNL3 (butyrophilin like 3)
